Organism: Mus musculus
Source: Mouse Genome Informatics, Mammalian Phenotype annotations of single-gene genotypes

Genes whose perturbation gives this phenotype (6):
- Abca12 (ATP-binding cassette, sub-family A member 12): Abca12<tm1Shzu>/Abca12<tm1Shzu> PMID:18632686
- Abca3 (ATP-binding cassette, sub-family A member 3): Abca3<tm1Frm>/Abca3<tm1Frm> PMID:17142808; Abca3<tm1Nina>/Abca3<tm1Nina> PMID:17267394; Abca3<tm1Dgen>/Abca3<tm1Dgen> PMID:17540762
- Cited2 (Cbp/p300-interacting transactivator, with Glu/Asp-rich carboxy-terminal domain, 2): Cited2<tm1Ycy>/Cited2<tm1Ycy> PMID:18358466
- Hsd11b1 (hydroxysteroid 11-beta dehydrogenase 1): Hsd11b1<tm1Yko>/Hsd11b1<tm1Yko> PMID:12439781
- Nos3 (nitric oxide synthase 3, endothelial cell): Nos3<tm1Unc>/Nos3<tm1Unc> PMID:15016731
- Sftpb (surfactant associated protein B): Sftpb<tm1Jaw>/Sftpb<tm1Jaw> PMID:7644495

Phenotype: absent alveolar lamellar bodies
absence of the specialized secretory organelles found in the cytoplasm of type II pneumocytes and involved in the synthesis, secretion, and reutilization of pulmonary surfactant
Identifier: MP:0010814
Parent terms: is a abnormal alveolar lamellar body morphology
